presynaptic intermediate filament cytoskeleton
Bos taurus, Gene Ontology annotations

The intermediate filament cytoskeleton that is part of a presynapse.

Identifier: GO:0099182
Parent terms: is a intermediate filament cytoskeleton; is a presynaptic cytoskeleton
Aspect: cellular component
Evidence codes: IEA electronic annotation

Genes annotated directly (2):
- RAD51 (RAD51 recombinase): is active in, IEA
- NEFL (neurofilament light chain): is active in, IEA
